Organism: Homo sapiens
Source: miEAA, GO Annotations indirect mature

microRNAs (1139):
hsa-miR-4519 hsa-miR-4804-3p hsa-miR-584-5p hsa-miR-6810-5p hsa-miR-4686 hsa-miR-4701-5p hsa-miR-6792-3p hsa-miR-3977 hsa-miR-6749-3p hsa-miR-3663-3p hsa-miR-640 hsa-miR-744-5p hsa-miR-940 hsa-miR-372-5p hsa-miR-3666 hsa-miR-1288-5p hsa-let-7g-3p hsa-miR-146a-3p hsa-miR-410-5p hsa-miR-302b-3p hsa-miR-4310 hsa-miR-524-5p hsa-miR-6715a-3p hsa-miR-126-5p hsa-miR-4763-3p
hsa-miR-3118 hsa-miR-200c-3p hsa-miR-509-3-5p hsa-miR-6783-5p hsa-miR-5192 hsa-miR-5572 hsa-miR-340-5p hsa-miR-134-5p hsa-miR-939-5p hsa-miR-625-3p hsa-miR-3120-5p hsa-miR-4420 hsa-miR-6807-5p hsa-miR-449b-5p hsa-miR-554 hsa-miR-4705 hsa-miR-99a-5p hsa-miR-4797-5p hsa-miR-6834-5p hsa-miR-6873-3p hsa-miR-6809-3p hsa-miR-6809-5p hsa-miR-202-3p hsa-miR-1184 hsa-miR-3920
hsa-miR-6507-5p hsa-miR-422a hsa-miR-3652 hsa-miR-6882-3p hsa-miR-105-5p hsa-miR-1234-3p hsa-miR-642a-5p hsa-miR-8063 hsa-miR-3175 hsa-miR-6854-5p hsa-miR-520a-5p hsa-miR-873-3p hsa-miR-6505-5p hsa-miR-183-5p hsa-miR-3127-3p hsa-miR-6509-5p hsa-miR-4787-3p hsa-miR-155-3p hsa-miR-7847-3p hsa-miR-6840-3p hsa-miR-196b-5p hsa-miR-504-3p hsa-miR-150-5p hsa-miR-138-2-3p hsa-miR-3180-5p
hsa-miR-3662 hsa-miR-181b-2-3p hsa-miR-155-5p hsa-miR-654-3p hsa-miR-4316 hsa-miR-548ay-5p hsa-miR-555 hsa-miR-502-3p hsa-miR-138-1-3p hsa-miR-548ar-3p hsa-miR-4725-5p hsa-miR-766-5p hsa-miR-138-5p hsa-miR-6808-5p hsa-miR-4653-5p hsa-miR-520h hsa-miR-649 hsa-miR-3685 hsa-miR-6769b-3p hsa-miR-6870-3p hsa-miR-6510-5p hsa-miR-128-1-5p hsa-miR-493-3p hsa-miR-301a-5p hsa-miR-6503-3p
hsa-miR-6864-3p hsa-miR-365a-3p hsa-miR-6726-5p hsa-miR-5007-5p hsa-miR-3150a-3p hsa-miR-7152-3p hsa-miR-4524a-5p hsa-miR-190a-5p hsa-miR-7852-3p hsa-miR-619-5p hsa-let-7f-5p hsa-miR-4528 hsa-miR-518c-5p hsa-miR-302c-3p hsa-miR-6885-3p hsa-miR-4685-3p hsa-miR-548an hsa-miR-6820-3p hsa-miR-4633-5p hsa-miR-3692-3p hsa-miR-129-2-3p hsa-miR-3126-5p hsa-miR-608 hsa-miR-5006-3p hsa-miR-135a-3p
hsa-miR-592 hsa-miR-5584-5p hsa-miR-548w hsa-miR-4689 hsa-miR-6131 hsa-miR-6822-5p hsa-miR-548au-3p hsa-miR-3622b-5p hsa-miR-3134 hsa-miR-4524b-3p hsa-miR-4736 hsa-miR-27b-3p hsa-miR-4326 hsa-miR-1307-3p hsa-miR-4755-5p hsa-miR-628-3p hsa-miR-3160-3p hsa-miR-513a-3p hsa-miR-490-3p hsa-miR-6736-3p hsa-miR-4664-5p hsa-miR-1183 hsa-miR-3941 hsa-miR-6780b-3p hsa-miR-548i
hsa-miR-3960 hsa-miR-3157-5p hsa-miR-4804-5p hsa-miR-4649-3p hsa-miR-31-5p hsa-miR-6758-5p hsa-miR-6738-5p hsa-miR-887-3p hsa-miR-1197 hsa-miR-548aa hsa-miR-6888-3p hsa-miR-193b-3p hsa-miR-6737-5p hsa-miR-4698 hsa-miR-3164 hsa-miR-548az-5p hsa-miR-28-3p hsa-miR-6073 hsa-miR-423-5p hsa-miR-548x-5p hsa-miR-4726-3p hsa-miR-378h hsa-miR-4252 hsa-miR-5694 hsa-miR-3616-3p
hsa-miR-181d-5p hsa-miR-6883-3p hsa-miR-490-5p hsa-miR-3921 hsa-miR-1292-3p hsa-miR-1915-3p hsa-miR-33a-5p hsa-miR-526b-5p hsa-miR-6826-3p hsa-miR-486-3p hsa-miR-6861-5p hsa-miR-1224-3p hsa-miR-548x-3p hsa-miR-507 hsa-miR-6781-5p hsa-miR-2110 hsa-miR-6799-5p hsa-let-7d-5p hsa-miR-4322 hsa-miR-3192-5p hsa-miR-125b-5p hsa-miR-548av-5p hsa-miR-6825-5p hsa-miR-511-3p hsa-miR-3688-3p
hsa-miR-6878-5p hsa-miR-342-5p hsa-miR-449c-5p hsa-miR-548aw hsa-miR-196b-3p hsa-miR-4504 hsa-miR-181c-5p hsa-miR-7109-5p hsa-miR-1910-3p hsa-miR-548ad-5p hsa-miR-605-3p hsa-miR-29c-3p hsa-miR-1252-3p hsa-miR-7-2-3p hsa-miR-6790-3p hsa-miR-5586-3p hsa-miR-10b-3p hsa-miR-27a-3p hsa-miR-3925-3p hsa-miR-3191-5p hsa-miR-6499-3p hsa-miR-4703-5p hsa-miR-4732-5p hsa-miR-4770 hsa-miR-548h-3p
hsa-miR-3119 hsa-miR-548aj-5p hsa-miR-660-3p hsa-miR-3150b-3p hsa-miR-6788-5p hsa-miR-6715b-3p hsa-miR-6892-3p hsa-miR-375-3p hsa-miR-759 hsa-miR-2682-5p hsa-miR-4724-5p hsa-miR-335-5p hsa-miR-6880-3p hsa-miR-8072 hsa-miR-1468-3p hsa-miR-5688 hsa-miR-7705 hsa-miR-6859-3p hsa-miR-1267 hsa-miR-548t-5p hsa-miR-766-3p hsa-miR-193b-5p hsa-miR-4709-3p hsa-miR-4271 hsa-miR-24-3p
hsa-miR-7977 hsa-miR-6764-5p hsa-miR-5702 hsa-miR-4290 hsa-miR-4505 hsa-miR-6764-3p hsa-miR-548ar-5p hsa-miR-100-5p hsa-miR-4327 hsa-miR-4661-5p hsa-miR-2052 hsa-miR-6752-5p hsa-miR-4723-3p hsa-miR-485-3p hsa-miR-199a-3p hsa-miR-557 hsa-miR-548ab hsa-miR-3689b-3p hsa-miR-346 hsa-miR-26a-2-3p hsa-miR-548k hsa-miR-548aj-3p hsa-miR-3613-3p hsa-miR-2276-5p hsa-miR-92a-1-5p
hsa-miR-208a-5p hsa-miR-342-3p hsa-miR-889-5p hsa-miR-185-3p hsa-miR-451b hsa-miR-942-3p hsa-miR-548am-5p hsa-miR-144-3p hsa-miR-7150 hsa-miR-212-5p hsa-miR-7155-5p hsa-miR-1273h-3p hsa-miR-5585-3p hsa-miR-9-5p hsa-miR-181d-3p hsa-miR-4708-5p hsa-miR-373-3p hsa-miR-548d-3p hsa-miR-6871-5p hsa-miR-103a-2-5p hsa-miR-26b-5p hsa-miR-450a-2-3p hsa-miR-513b-3p hsa-miR-34a-5p hsa-miR-636
hsa-miR-1972 hsa-miR-6511b-3p hsa-miR-6512-3p hsa-miR-6836-5p hsa-miR-6827-5p hsa-miR-1262 hsa-miR-6883-5p hsa-miR-6754-5p hsa-miR-6871-3p hsa-miR-590-3p hsa-miR-4659a-3p hsa-miR-4280 hsa-miR-489-3p hsa-miR-10a-5p hsa-miR-361-3p hsa-miR-20a-5p hsa-miR-7111-3p hsa-miR-1306-5p hsa-miR-6514-3p hsa-miR-5684 hsa-miR-302f hsa-miR-450b-5p hsa-miR-380-3p hsa-miR-374a-5p hsa-miR-887-5p
hsa-miR-365b-5p hsa-miR-4719 hsa-miR-221-5p hsa-miR-1303 hsa-miR-6729-3p hsa-miR-222-3p hsa-miR-496 hsa-miR-4780 hsa-miR-367-5p hsa-miR-4423-5p hsa-miR-129-1-3p hsa-miR-3913-5p hsa-miR-5697 hsa-miR-6716-5p hsa-miR-6760-3p hsa-miR-371b-3p hsa-miR-548ap-3p hsa-miR-4296 hsa-miR-106b-5p hsa-miR-378e hsa-miR-302e hsa-miR-6866-5p hsa-miR-4274 hsa-miR-28-5p hsa-miR-548n
hsa-miR-6129 hsa-miR-377-5p hsa-miR-15a-5p hsa-miR-548at-3p hsa-miR-188-5p hsa-miR-4795-5p hsa-miR-4539 hsa-miR-4690-3p hsa-miR-7106-3p hsa-miR-6789-3p hsa-miR-195-5p hsa-miR-2113 hsa-miR-3619-5p hsa-miR-3929 hsa-miR-4731-5p hsa-miR-6855-5p hsa-miR-6787-3p hsa-miR-30a-5p hsa-miR-548f-5p hsa-miR-8080 hsa-miR-10a-3p hsa-miR-3190-5p hsa-miR-512-3p hsa-miR-519b-3p hsa-miR-578
hsa-miR-6824-3p hsa-miR-4742-3p hsa-miR-223-3p hsa-miR-4695-5p hsa-miR-4678 hsa-miR-526b-3p hsa-miR-17-5p hsa-miR-6818-3p hsa-miR-6891-3p hsa-miR-653-3p hsa-miR-628-5p hsa-miR-6886-3p hsa-miR-6720-3p hsa-miR-3680-3p hsa-miR-591 hsa-miR-132-3p hsa-miR-4699-5p hsa-miR-4713-5p hsa-miR-516b-5p hsa-miR-186-3p hsa-miR-6780a-5p hsa-miR-4753-3p hsa-miR-532-3p hsa-miR-365a-5p hsa-miR-3177-5p
hsa-miR-4295 hsa-miR-223-5p hsa-miR-376a-3p hsa-miR-4643 hsa-miR-548g-5p hsa-miR-4255 hsa-miR-301b-5p hsa-miR-409-3p hsa-miR-4490 hsa-miR-200a-5p hsa-miR-8064 hsa-miR-4524b-5p hsa-miR-6832-5p hsa-miR-328-3p hsa-miR-26b-3p hsa-miR-597-5p hsa-miR-493-5p hsa-miR-29b-3p hsa-miR-136-5p hsa-miR-499a-3p hsa-miR-4496 hsa-miR-6864-5p hsa-miR-323a-3p hsa-miR-411-3p hsa-miR-500a-3p
hsa-miR-326 hsa-miR-4469 hsa-miR-7156-3p hsa-miR-623 hsa-miR-485-5p hsa-miR-3184-5p hsa-miR-130a-3p hsa-miR-4502 hsa-miR-1249-3p hsa-miR-3619-3p hsa-miR-219a-1-3p hsa-miR-4500 hsa-miR-2116-3p hsa-miR-6884-5p hsa-miR-3927-5p hsa-miR-4692 hsa-miR-8052 hsa-miR-23b-3p hsa-miR-107 hsa-miR-6516-5p hsa-miR-519d-3p hsa-miR-544b hsa-miR-208b-5p hsa-miR-6743-5p hsa-miR-125a-3p
hsa-miR-7703 hsa-miR-548as-5p hsa-miR-4653-3p hsa-miR-508-5p hsa-miR-922 hsa-miR-942-5p hsa-miR-6763-5p hsa-miR-6721-5p hsa-miR-4731-3p hsa-miR-4756-3p hsa-miR-149-5p hsa-miR-5583-5p hsa-miR-19b-3p hsa-miR-4433b-3p hsa-miR-5003-3p hsa-miR-4524a-3p hsa-miR-6513-5p hsa-miR-5011-5p hsa-miR-302d-3p hsa-miR-892a hsa-miR-454-3p hsa-miR-130b-5p hsa-miR-5088-3p hsa-miR-100-3p hsa-miR-4755-3p
hsa-miR-30e-5p hsa-miR-548aq-3p hsa-miR-5087 hsa-miR-6132 hsa-miR-625-5p hsa-miR-181a-5p hsa-miR-4436a hsa-miR-1281 hsa-miR-518a-5p hsa-miR-6734-5p hsa-miR-6130 hsa-miR-548ay-3p hsa-miR-6090 hsa-miR-503-3p hsa-miR-6780b-5p hsa-miR-4760-3p hsa-miR-378f hsa-miR-449b-3p hsa-miR-330-5p hsa-miR-4784 hsa-miR-3689d hsa-miR-143-3p hsa-miR-5701 hsa-miR-3934-5p hsa-miR-149-3p
hsa-miR-3692-5p hsa-miR-4525 hsa-miR-129-5p hsa-miR-4638-5p hsa-miR-4650-3p hsa-miR-4325 hsa-miR-449a hsa-miR-6829-3p hsa-miR-6867-3p hsa-miR-520b-3p hsa-let-7g-5p hsa-miR-2115-5p hsa-miR-124-5p hsa-miR-6756-3p hsa-miR-103b hsa-miR-3614-3p hsa-miR-1914-3p hsa-miR-1261 hsa-miR-4495 hsa-miR-6859-5p hsa-miR-5589-5p hsa-miR-505-3p hsa-miR-298 hsa-miR-4793-3p hsa-miR-1225-3p
hsa-miR-4529-5p hsa-miR-26a-5p hsa-miR-216a-5p hsa-miR-576-5p hsa-miR-7515 hsa-miR-548h-5p hsa-miR-587 hsa-miR-708-5p hsa-miR-6782-3p hsa-miR-488-5p hsa-miR-130b-3p hsa-miR-6875-3p hsa-miR-6126 hsa-miR-4305 hsa-miR-6735-5p hsa-miR-3074-5p hsa-miR-668-5p hsa-miR-6821-3p hsa-miR-7160-5p hsa-miR-29a-3p hsa-miR-4768-5p hsa-miR-548e-5p hsa-miR-4639-3p hsa-miR-663b hsa-miR-182-3p
hsa-miR-320a-3p hsa-miR-30c-1-3p hsa-miR-4786-5p hsa-miR-205-5p hsa-miR-5706 hsa-miR-6511a-3p hsa-miR-3675-3p hsa-miR-92a-3p hsa-miR-7154-3p hsa-miR-2277-3p hsa-miR-6514-5p hsa-miR-4793-5p hsa-miR-4282 hsa-miR-328-5p hsa-miR-335-3p hsa-miR-4720-3p hsa-miR-874-3p hsa-miR-5010-5p hsa-miR-5571-3p hsa-miR-656-3p hsa-miR-6833-3p hsa-miR-4330 hsa-miR-548f-3p hsa-miR-6851-5p hsa-miR-548d-5p
hsa-miR-7108-5p hsa-miR-125a-5p hsa-miR-1-3p hsa-miR-4328 hsa-miR-200a-3p hsa-miR-4774-5p hsa-miR-6088 hsa-miR-3129-3p hsa-miR-8060 hsa-miR-1827 hsa-miR-30b-5p hsa-miR-4436b-3p hsa-miR-302a-3p hsa-miR-4430 hsa-miR-424-5p hsa-miR-193a-5p hsa-miR-1343-5p hsa-miR-337-3p hsa-miR-3135b hsa-miR-4661-3p hsa-miR-214-3p hsa-miR-4284 hsa-miR-513c-3p hsa-miR-370-3p hsa-miR-378a-5p
hsa-miR-378d hsa-miR-367-3p hsa-miR-877-5p hsa-miR-7975 hsa-miR-3688-5p hsa-miR-1343-3p hsa-miR-124-3p hsa-miR-302c-5p hsa-miR-4748 hsa-miR-6875-5p hsa-miR-7110-5p hsa-miR-8085 hsa-miR-324-5p hsa-miR-6852-5p hsa-miR-646 hsa-miR-495-3p hsa-miR-32-3p hsa-miR-5685 hsa-miR-5581-3p hsa-miR-6866-3p hsa-miR-764 hsa-miR-7851-3p hsa-miR-7853-5p hsa-miR-135b-3p hsa-miR-891a-3p
hsa-miR-3681-3p hsa-miR-515-5p hsa-miR-6800-3p hsa-miR-4458 hsa-miR-301b-3p hsa-miR-451a hsa-miR-29a-5p hsa-miR-505-5p hsa-miR-8065 hsa-miR-3143 hsa-miR-1207-5p hsa-miR-4659b-3p hsa-miR-3161 hsa-miR-29b-1-5p hsa-miR-4493 hsa-miR-6501-3p hsa-miR-3162-3p hsa-miR-6516-3p hsa-miR-6838-5p hsa-miR-6077 hsa-miR-548am-3p hsa-miR-1236-5p hsa-miR-106a-3p hsa-miR-7113-3p hsa-miR-1229-3p
hsa-miR-25-3p hsa-miR-548t-3p hsa-miR-3689c hsa-miR-3183 hsa-miR-548a-5p hsa-miR-376a-2-5p hsa-miR-4472 hsa-miR-122b-5p hsa-miR-4638-3p hsa-miR-6742-3p hsa-miR-4632-5p hsa-miR-5002-3p hsa-miR-6842-5p hsa-miR-520c-3p hsa-miR-6770-5p hsa-miR-744-3p hsa-miR-6133 hsa-miR-4537 hsa-miR-20b-3p hsa-miR-6072 hsa-miR-630 hsa-miR-8054 hsa-miR-92a-2-5p hsa-miR-8082 hsa-miR-5196-5p
hsa-miR-372-3p hsa-miR-145-5p hsa-miR-6732-5p hsa-miR-552-3p hsa-miR-770-5p hsa-miR-6779-5p hsa-miR-525-5p hsa-miR-3976 hsa-miR-5093 hsa-let-7c-5p hsa-miR-651-3p hsa-miR-6893-5p hsa-miR-1226-5p hsa-miR-15b-5p hsa-miR-593-3p hsa-miR-6086 hsa-miR-4304 hsa-miR-519a-3p hsa-miR-152-3p hsa-miR-2278 hsa-miR-4703-3p hsa-miR-3139 hsa-miR-4651 hsa-miR-548ap-5p hsa-miR-4447
hsa-miR-6083 hsa-miR-4674 hsa-miR-219b-3p hsa-miR-4763-5p hsa-miR-2355-3p hsa-miR-450a-1-3p hsa-miR-548b-5p hsa-miR-93-3p hsa-miR-4457 hsa-miR-190a-3p hsa-miR-190b-5p hsa-miR-769-5p hsa-miR-382-3p hsa-miR-200b-5p hsa-miR-4772-3p hsa-miR-9500 hsa-miR-221-3p hsa-miR-7157-5p hsa-miR-6502-3p hsa-miR-4287 hsa-miR-571 hsa-miR-6885-5p hsa-miR-4279 hsa-miR-5680 hsa-miR-296-3p
hsa-miR-6879-5p hsa-miR-4260 hsa-miR-520d-5p hsa-miR-6779-3p hsa-miR-765 hsa-miR-4725-3p hsa-miR-5186 hsa-miR-378i hsa-miR-615-3p hsa-miR-483-5p hsa-miR-6762-3p hsa-miR-23a-3p hsa-miR-181b-3p hsa-miR-4779 hsa-miR-939-3p hsa-miR-548a-3p hsa-miR-607 hsa-miR-362-3p hsa-miR-146a-5p hsa-let-7e-5p hsa-miR-142-3p hsa-miR-133b hsa-miR-30c-5p hsa-miR-182-5p hsa-miR-7106-5p
hsa-miR-4471 hsa-miR-6776-5p hsa-miR-548ah-3p hsa-miR-548ac hsa-miR-510-3p hsa-miR-4433a-3p hsa-miR-433-5p hsa-miR-361-5p hsa-miR-4438 hsa-miR-19a-3p hsa-miR-6506-5p hsa-miR-128-2-5p hsa-miR-618 hsa-miR-548l hsa-miR-96-5p hsa-miR-7107-5p hsa-miR-642b-5p hsa-miR-548bb-5p hsa-miR-570-3p hsa-miR-4501 hsa-miR-4269 hsa-miR-548c-5p hsa-miR-548j-5p hsa-miR-3672 hsa-miR-548au-5p
hsa-miR-6722-3p hsa-miR-1271-5p hsa-miR-7113-5p hsa-miR-548bb-3p hsa-miR-520g-3p hsa-miR-192-5p hsa-miR-299-3p hsa-miR-7158-5p hsa-miR-377-3p hsa-miR-760 hsa-miR-5591-5p hsa-miR-7110-3p hsa-miR-516b-3p hsa-miR-188-3p hsa-miR-4722-3p hsa-miR-1228-3p hsa-miR-6826-5p hsa-miR-6736-5p hsa-miR-4782-5p hsa-miR-6750-5p hsa-miR-191-5p hsa-miR-192-3p hsa-miR-128-3p hsa-miR-637 hsa-miR-384
hsa-miR-8059 hsa-miR-4418 hsa-miR-7843-5p hsa-miR-1277-5p hsa-miR-542-3p hsa-miR-378a-3p hsa-miR-3125 hsa-miR-582-3p hsa-miR-5580-3p hsa-miR-5000-3p hsa-miR-6747-5p hsa-miR-6856-5p hsa-miR-519d-5p hsa-miR-21-3p hsa-miR-6127 hsa-miR-6071 hsa-miR-1233-3p hsa-miR-6793-3p hsa-miR-3655 hsa-miR-211-5p hsa-miR-4762-5p hsa-miR-4516 hsa-miR-6720-5p hsa-miR-6511a-5p hsa-miR-203b-3p
hsa-miR-503-5p hsa-miR-4265 hsa-miR-5695 hsa-miR-5582-3p hsa-miR-6074 hsa-miR-34b-5p hsa-miR-3156-5p hsa-miR-98-5p hsa-miR-603 hsa-miR-6890-3p hsa-miR-2681-3p hsa-miR-365b-3p hsa-miR-3664-5p hsa-miR-185-5p hsa-miR-4308 hsa-miR-4693-3p hsa-miR-4670-5p hsa-miR-6741-3p hsa-miR-548az-3p hsa-miR-379-3p hsa-miR-7151-3p hsa-miR-4738-3p hsa-miR-4778-3p hsa-miR-212-3p hsa-miR-7162-5p
hsa-miR-6857-5p hsa-miR-466 hsa-miR-6760-5p hsa-miR-3189-3p hsa-miR-520e-3p hsa-miR-214-5p hsa-miR-4642 hsa-miR-6791-5p hsa-miR-549a-3p hsa-miR-6715b-5p hsa-miR-6867-5p hsa-miR-6778-3p hsa-miR-122-5p hsa-miR-4712-5p hsa-miR-5089-5p hsa-miR-6847-5p hsa-miR-4258 hsa-miR-378b hsa-miR-6795-5p hsa-miR-5681a hsa-miR-548ak hsa-miR-4473 hsa-miR-3658 hsa-miR-216a-3p hsa-miR-141-3p
hsa-miR-135b-5p hsa-miR-186-5p hsa-miR-30b-3p hsa-miR-1208 hsa-miR-6895-3p hsa-miR-3923 hsa-miR-324-3p hsa-miR-1296-5p hsa-miR-4715-5p hsa-miR-568 hsa-miR-1539 hsa-miR-5579-3p hsa-miR-198 hsa-miR-4680-5p hsa-miR-22-3p hsa-miR-1236-3p hsa-miR-4441 hsa-miR-3937 hsa-miR-106a-5p hsa-miR-27a-5p hsa-miR-548o-5p hsa-miR-4775 hsa-miR-6842-3p hsa-miR-378c hsa-miR-32-5p
hsa-miR-376b-3p hsa-miR-6501-5p hsa-miR-6791-3p hsa-miR-6768-5p hsa-miR-6731-5p hsa-miR-25-5p hsa-miR-6812-5p hsa-miR-106b-3p hsa-miR-532-5p hsa-miR-516a-3p hsa-miR-4691-5p hsa-miR-6732-3p hsa-miR-676-3p hsa-miR-30d-5p hsa-miR-4688 hsa-miR-376a-5p hsa-miR-4789-5p hsa-miR-4300 hsa-miR-501-3p hsa-miR-16-5p hsa-miR-6817-3p hsa-miR-4474-3p hsa-miR-548aq-5p hsa-miR-605-5p hsa-miR-7162-3p
hsa-miR-3158-3p hsa-miR-519e-5p hsa-miR-936 hsa-miR-661 hsa-miR-1909-3p hsa-miR-5571-5p hsa-miR-5089-3p hsa-miR-331-3p hsa-miR-4717-5p hsa-miR-4728-5p hsa-miR-146b-5p hsa-miR-513a-5p hsa-miR-504-5p hsa-miR-6740-3p hsa-miR-93-5p hsa-miR-4270 hsa-miR-506-5p hsa-miR-4785 hsa-miR-548ae-5p hsa-miR-3137 hsa-miR-4478 hsa-miR-374b-3p hsa-miR-21-5p hsa-miR-4695-3p hsa-miR-329-3p
hsa-miR-6894-5p hsa-miR-4757-3p hsa-miR-4635 hsa-miR-5689 hsa-let-7c-3p hsa-miR-3130-3p hsa-miR-204-3p hsa-miR-126-3p hsa-miR-203a-3p hsa-miR-5193 hsa-miR-6727-3p hsa-miR-494-3p hsa-miR-431-5p hsa-miR-184 hsa-miR-211-3p hsa-miR-5197-5p hsa-miR-7152-5p hsa-miR-548j-3p hsa-miR-4646-5p hsa-miR-3620-3p hsa-miR-6504-3p hsa-miR-4486 hsa-miR-4437 hsa-miR-3942-5p hsa-let-7b-5p
hsa-miR-135a-5p hsa-miR-8485 hsa-miR-4701-3p hsa-miR-761 hsa-miR-216b-3p hsa-miR-148a-3p hsa-miR-4684-5p hsa-miR-520f-3p hsa-miR-1226-3p hsa-miR-509-5p hsa-miR-4735-5p hsa-miR-331-5p hsa-miR-5589-3p hsa-miR-6819-5p hsa-miR-191-3p hsa-miR-215-5p hsa-miR-6734-3p hsa-miR-4673 hsa-miR-517-5p hsa-miR-137-3p hsa-miR-4534 hsa-miR-6080 hsa-miR-6837-5p hsa-miR-7845-5p hsa-miR-301a-3p
hsa-miR-4455 hsa-miR-3149 hsa-miR-33b-5p hsa-miR-600 hsa-miR-3178 hsa-miR-548p hsa-miR-34c-5p hsa-miR-20b-5p hsa-miR-455-3p hsa-miR-497-5p hsa-miR-548z hsa-miR-5579-5p hsa-miR-1277-3p hsa-miR-4530 hsa-miR-4778-5p hsa-miR-627-3p hsa-miR-4691-3p hsa-miR-500b-3p hsa-miR-548c-3p hsa-miR-4766-3p hsa-miR-6846-3p hsa-miR-4729 hsa-miR-665 hsa-miR-4292 hsa-miR-218-1-3p
hsa-miR-34b-3p hsa-miR-539-3p hsa-miR-206 hsa-let-7a-5p hsa-miR-4768-3p hsa-miR-30c-2-3p hsa-miR-151a-3p hsa-miR-520d-3p hsa-miR-4272 hsa-miR-3120-3p hsa-miR-892c-5p hsa-miR-5194 hsa-miR-1233-5p hsa-miR-519c-3p hsa-miR-363-3p hsa-miR-6887-5p hsa-miR-629-3p hsa-miR-544a hsa-miR-548as-3p hsa-miR-181b-5p hsa-miR-7973 hsa-miR-6785-5p hsa-miR-3919 hsa-miR-599 hsa-miR-3606-3p
hsa-miR-4777-3p hsa-miR-559 hsa-miR-6845-3p hsa-miR-937-5p hsa-miR-4266 hsa-miR-4801 hsa-miR-548y hsa-miR-6844 hsa-miR-92b-3p hsa-miR-508-3p hsa-miR-586 hsa-miR-218-5p hsa-miR-183-3p hsa-miR-374b-5p hsa-miR-588 hsa-miR-3154 hsa-miR-4275 hsa-miR-4645-5p hsa-miR-3908 hsa-miR-4747-5p hsa-miR-4789-3p hsa-miR-543 hsa-miR-6747-3p hsa-miR-3199 hsa-miR-548ae-3p
hsa-miR-448 hsa-miR-4508 hsa-miR-1537-3p hsa-miR-142-5p hsa-miR-3170 hsa-miR-6849-3p hsa-miR-4510 hsa-miR-7-1-3p hsa-miR-7-5p hsa-miR-4685-5p hsa-miR-938 hsa-miR-148b-3p hsa-miR-325 hsa-miR-3122 hsa-miR-877-3p hsa-miR-1294 hsa-miR-920 hsa-miR-6811-3p hsa-miR-6726-3p hsa-miR-6832-3p hsa-miR-204-5p hsa-miR-3924 hsa-miR-6894-3p hsa-miR-3689a-3p hsa-miR-6507-3p
hsa-miR-658 hsa-miR-2467-3p hsa-miR-6872-3p hsa-miR-1273h-5p hsa-miR-383-3p hsa-miR-1178-3p hsa-miR-5692a hsa-miR-1304-3p hsa-miR-1181 hsa-miR-10b-5p hsa-let-7i-5p hsa-miR-3916 hsa-miR-3686 hsa-miR-6134 hsa-miR-6783-3p hsa-miR-3682-3p hsa-miR-4467 hsa-miR-4795-3p hsa-miR-4672 hsa-miR-27b-5p hsa-miR-1180-5p hsa-miR-653-5p hsa-miR-624-5p hsa-miR-4740-3p hsa-miR-5787
hsa-miR-199b-5p hsa-miR-520a-3p hsa-miR-4514 hsa-miR-7114-3p hsa-miR-548e-3p hsa-miR-767-5p hsa-miR-6069 hsa-miR-6893-3p hsa-miR-3678-3p hsa-miR-1199-3p hsa-miR-4435 hsa-miR-18a-5p hsa-miR-101-3p hsa-miR-527

microRNA set: cytokine-mediated signaling pathway (GO:0019221)
